microRNA set: COPI-coated vesicle membrane (GO:0030663)
Species: Homo sapiens
Database: miEAA, GO Annotations indirect mature

microRNAs (171):
hsa-let-7b-5p, hsa-miR-1-3p, hsa-miR-100-5p, hsa-miR-103a-3p, hsa-miR-106a-3p, hsa-miR-107, hsa-miR-1184, hsa-miR-1193, hsa-miR-1205, hsa-miR-122-5p, hsa-miR-1227-5p, hsa-miR-1236-3p, hsa-miR-124-3p, hsa-miR-1245b-3p, hsa-miR-1267, hsa-miR-128-1-5p, hsa-miR-128-2-5p, hsa-miR-1297, hsa-miR-130a-3p, hsa-miR-130b-3p, hsa-miR-146a-3p, hsa-miR-150-3p, hsa-miR-17-3p, hsa-miR-186-5p, hsa-miR-1915-3p,
hsa-miR-1976, hsa-miR-19a-3p, hsa-miR-200c-5p, hsa-miR-20b-3p, hsa-miR-2114-5p, hsa-miR-215-3p, hsa-miR-224-5p, hsa-miR-26a-1-3p, hsa-miR-26a-2-3p, hsa-miR-26a-5p, hsa-miR-26b-5p, hsa-miR-27a-5p, hsa-miR-301a-3p, hsa-miR-301a-5p, hsa-miR-301b-3p, hsa-miR-301b-5p, hsa-miR-3119, hsa-miR-3130-3p, hsa-miR-3133, hsa-miR-3135b, hsa-miR-3140-3p, hsa-miR-3140-5p, hsa-miR-3151-3p, hsa-miR-3153, hsa-miR-3158-5p,
hsa-miR-3163, hsa-miR-3182, hsa-miR-3190-5p, hsa-miR-3192-3p, hsa-miR-320a-3p, hsa-miR-324-3p, hsa-miR-331-3p, hsa-miR-338-3p, hsa-miR-340-5p, hsa-miR-34c-3p, hsa-miR-3622a-3p, hsa-miR-3652, hsa-miR-3663-5p, hsa-miR-3664-5p, hsa-miR-3666, hsa-miR-367-5p, hsa-miR-3675-3p, hsa-miR-371a-5p, hsa-miR-371b-5p, hsa-miR-372-5p, hsa-miR-373-5p, hsa-miR-378a-3p, hsa-miR-383-5p, hsa-miR-3921, hsa-miR-3926,
hsa-miR-3944-5p, hsa-miR-423-3p, hsa-miR-4252, hsa-miR-4260, hsa-miR-4268, hsa-miR-4279, hsa-miR-4295, hsa-miR-4308, hsa-miR-432-3p, hsa-miR-4423-5p, hsa-miR-4427, hsa-miR-4430, hsa-miR-4433a-3p, hsa-miR-4434, hsa-miR-4465, hsa-miR-4501, hsa-miR-4516, hsa-miR-452-3p, hsa-miR-4530, hsa-miR-4531, hsa-miR-454-3p, hsa-miR-4653-5p, hsa-miR-4659a-5p, hsa-miR-4659b-5p, hsa-miR-4668-5p,
hsa-miR-4716-5p, hsa-miR-4722-3p, hsa-miR-4726-3p, hsa-miR-4744, hsa-miR-4772-5p, hsa-miR-4776-3p, hsa-miR-4778-5p, hsa-miR-4786-5p, hsa-miR-4797-5p, hsa-miR-4802-3p, hsa-miR-4999-3p, hsa-miR-500b-3p, hsa-miR-504-3p, hsa-miR-513b-3p, hsa-miR-5197-3p, hsa-miR-520f-5p, hsa-miR-544a, hsa-miR-548ad-3p, hsa-miR-548c-3p, hsa-miR-548s, hsa-miR-550a-3p, hsa-miR-5571-5p, hsa-miR-5579-5p, hsa-miR-5585-3p, hsa-miR-5588-3p,
hsa-miR-5590-5p, hsa-miR-5683, hsa-miR-5703, hsa-miR-593-3p, hsa-miR-600, hsa-miR-6131, hsa-miR-615-3p, hsa-miR-616-5p, hsa-miR-6501-5p, hsa-miR-6504-3p, hsa-miR-6512-3p, hsa-miR-6513-3p, hsa-miR-6515-3p, hsa-miR-660-3p, hsa-miR-6720-5p, hsa-miR-6727-3p, hsa-miR-6733-5p, hsa-miR-6736-3p, hsa-miR-6739-5p, hsa-miR-6747-3p, hsa-miR-6762-5p, hsa-miR-6764-5p, hsa-miR-6773-3p, hsa-miR-6791-3p, hsa-miR-6802-3p,
hsa-miR-6807-5p, hsa-miR-6818-3p, hsa-miR-6829-3p, hsa-miR-6840-3p, hsa-miR-6843-3p, hsa-miR-6845-5p, hsa-miR-6848-3p, hsa-miR-6872-3p, hsa-miR-6879-3p, hsa-miR-6881-3p, hsa-miR-6884-3p, hsa-miR-6895-3p, hsa-miR-744-3p, hsa-miR-769-3p, hsa-miR-7977, hsa-miR-8062, hsa-miR-8069, hsa-miR-877-3p, hsa-miR-922, hsa-miR-92a-3p, hsa-miR-96-5p
